# HEG1

Organism: Homo sapiens
Source: miEAA, NPInter mature

microRNAs (31):
- hsa-miR-1197
- hsa-miR-1225-3p
- hsa-miR-1262
- hsa-miR-128-3p
- hsa-miR-129-5p
- hsa-miR-140-3p
- hsa-miR-150-3p
- hsa-miR-186-3p
- hsa-miR-193a-3p
- hsa-miR-193b-3p
- hsa-miR-216a-3p
- hsa-miR-27a-3p
- hsa-miR-27b-3p
- hsa-miR-299-3p
- hsa-miR-3132
- hsa-miR-3137
- hsa-miR-3138
- hsa-miR-3143
- hsa-miR-3170
- hsa-miR-3681-3p
- hsa-miR-370-3p
- hsa-miR-4311
- hsa-miR-494-3p
- hsa-miR-520d-3p
- hsa-miR-524-3p
- hsa-miR-539-5p
- hsa-miR-543
- hsa-miR-545-3p
- hsa-miR-570-3p
- hsa-miR-629-3p
- hsa-miR-6893-3p
